# YM348

Organism: Homo sapiens
Source: Probes & Drugs

Targets (8):
- HTR7 (5-hydroxytryptamine receptor 7): biochemical pActivity 6.75
- HTR1B (5-hydroxytryptamine receptor 1B): biochemical pActivity 6.0
- HTR2A (5-hydroxytryptamine receptor 2A): biochemical pActivity 7.89
- HTR5A (5-hydroxytryptamine receptor 5A): biochemical pActivity 6.0
- HTR3A (5-hydroxytryptamine receptor 3A): biochemical pActivity 6.0
- HTR2B (5-hydroxytryptamine receptor 2B): biochemical pActivity 8.6
- HTR2C (5-hydroxytryptamine receptor 2C): biochemical pActivity 9.05
- ADRA2A (adrenoceptor alpha 2A): biochemical pActivity 6.9
